KCNIP1 (Homo sapiens): relations recorded in curated interaction databases

KCNIP1 interacts with AMPD3 (IntAct/BioGRID) [PMID 32296183]; APMAP (BioGRID) [PMID 33961781]; ASPH (IntAct/BioGRID) [PMID 32296183]; ATRAID (BioGRID) [PMID 33961781]; CIAO2A (IntAct/BioGRID) [PMID 32296183]; CTXN1 (BioGRID) [PMID 33961781]; DAAM2 (BioGRID) [PMID 32296183]; GALNT7 (BioGRID) [PMID 33961781]; IL6ST (IntAct/BioGRID) [PMID 32296183]; KCND1 (HPRD) [PMID 11423117]; KCND2 (BIND/IntAct/BioGRID/HPRD) [PMID 10676964, 14980207, 15184042, 15358149]; KCND3 (IntAct/BioGRID) [PMID 17187064]; KCNIP2 (IntAct/BioGRID) [PMID 15358149, 26186194, 28514442, 33961781]; KCNIP4 (IntAct/BioGRID) [PMID 26186194, 28514442, 33961781]; LITAF (IntAct/BioGRID) [PMID 32296183]; LOXL1 (BioGRID) [PMID 33961781]; NHLH2 (IntAct/BioGRID) [PMID 32296183]; NIF3L1 (IntAct/BioGRID) [PMID 32296183]; OR14J1 (BioGRID) [PMID 33961781]; SOD3 (IntAct/BioGRID) [PMID 32296183]; SPP1 (BioGRID) [PMID 22779921]; SPRED2 (IntAct/BioGRID) [PMID 32296183]; TBC1D25 (IntAct/BioGRID) [PMID 32296183]; TBC1D28 (BioGRID) [PMID 33961781]; UBAC1 (IntAct) [PMID 31413325].
KCNIP1 is in a complex with KCND3 (IntAct) [PMID 14681455, 17057713, 21349352, 23280838].